# PMC9513395-fonc-12-925537.nxml--STAT5A STAT5A

Organism: Homo sapiens
Source: Enrichr library Rummagene transcription factors
Set type: gene sets mined from supplementary tables of open-access papers
Resource: https://rummagene.com/

Genes (17):
PIK3CD LYL1 NRROS DOCK2 FAM78A GAB3 TMC8 SPN INPP5D TMEM106A FMNL1 RIN3 STK10 BTK NCKAP1L GIT2 SETDB2

Study: PMC9513395
